plasma membrane to endosome transport
Candida tropicalis MYA-3404, Gene Ontology annotations

Transport of a vesicle from the plasma membrane to the endosome.

Identifier: GO:0048227
Parent terms: is a vesicle-mediated transport
Aspect: biological process
Evidence codes: IEA electronic annotation

Genes annotated directly (2):
- RSP5 (NEDD4 family E3 ubiquitin-protein ligase): acts upstream of or within, IEA
- VPS34 (phosphatidylinositol 3-kinase): acts upstream of or within, IEA
